Organism: Mus musculus
Source: miEAA, miRWalk GO mature

microRNAs (32):
mmu-let-7b-5p, mmu-miR-103-3p, mmu-miR-107-3p, mmu-miR-124-3p, mmu-miR-125b-5p, mmu-miR-136-5p, mmu-miR-146a-5p, mmu-miR-149-5p, mmu-miR-155-5p, mmu-miR-15a-5p, mmu-miR-16-5p, mmu-miR-17-5p, mmu-miR-181a-5p, mmu-miR-181b-5p, mmu-miR-190a-5p, mmu-miR-19b-3p, mmu-miR-1a-3p, mmu-miR-223-3p, mmu-miR-24-3p, mmu-miR-26a-5p, mmu-miR-297a-5p, mmu-miR-301b-3p, mmu-miR-30e-5p, mmu-miR-324-3p, mmu-miR-340-5p,
mmu-miR-34b-5p, mmu-miR-362-5p, mmu-miR-425-5p, mmu-miR-541-5p, mmu-miR-758-3p, mmu-miR-7b-5p, mmu-miR-9-5p

microRNA set: GO0051260 protein homooligomerization
